Organism: Arabidopsis thaliana
Source: Gene Ontology annotations
Aspect: molecular function
Evidence codes: IEA electronic annotation; ISS sequence or structural similarity

Genes annotated directly (1):
- AHA10 (autoinhibited H[+]-ATPase isoform 10): enables, ISS PMID:7969026

Genes annotated directly: enables, IEA (11):
HMA3 RAN1 ECA2 ECA1 ECA4 PAA1 PAA2 HMA4 HMA2 HMA1 HMA5

Further genes annotated to more specific terms (54):
AVA-P2 AT5G55290 HA5 ACA4 HA9 AVA-P4 HA1 AT5G36290 AVA-P1 AT3G28715 VMA10 VHA-A2 AT5G53010 HA2 HA7 VAB3 ACA1 VHA-A3 AT4G32530 ACA9 ACA8 VHA-A ACA2 AT4G02620 VHA-E3
VAG2 AT4G11730 VAB1 HA8 AT2G16510 AT3G22910 ACA10 VHA-A1 VHA-C3 AT3G28710 VAB2 VATG3 AT2G25610 ACA11 PDE334 VHA-E2 AT4G26710 AT3G42050 HA3 TUF HA6 HA11 AT3G58730 AT3G63380 HA4
AT1G02260 ECA3 ACA7 DET3

GO term: ATPase-coupled monoatomic cation transmembrane transporter activity
Enables the transfer of a solute or solutes from one side of a membrane to the other according to the reaction: ATP + H2O + cation(out) = ADP + phosphate + cation(in).
Identifier: GO:0019829
Synonyms: ATP-dependent cation transmembrane transporter activity; cation-transporting ATPase activity
Parent terms: is a monoatomic cation transmembrane transporter activity; is a active monoatomic ion transmembrane transporter activity; is a ATPase-coupled transmembrane transporter activity
Child terms with annotated genes: P-type calcium transporter activity (16); P-type cadmium transporter activity (3); P-type proton-exporting transporter activity (12); ABC-type manganese transporter activity (1); ABC-type cadmium transporter activity (1); P-type zinc transporter activity (3); proton-transporting ATPase activity, rotational mechanism (29); P-type monovalent copper transporter activity (4)
